Organism: Drosophila melanogaster
Source: GTRD 18.06
Method: at least one ChIP-seq meta-cluster of the factor in the promoter, -1000 to +100 bp from the transcription start site

Bound genes (126):
Adk2, aph-1, asRNA:CR44512, asRNA:CR45928, CAH3, CBP, CG13016, CG13018, CG13390, CG13531, CG13921, CG14100, CG14965, CG1607, CG16956, CG17294, CG1774, CG18622, CG3009, CG3437, CG3552, CG42784, CG42815, CG4297, CG43850,
CG4586, CG46339, CG5096, CG5098, CG5611, CG5757, CG7737, CG7943, CG8079, CG8908, CG9471, Cnep1r2, cnn, cpo, cu, dlg1, dnc, dpr14, dpr20, Drip, E(z), eIF2Bbeta, eIF6, Ent2, FBgn0028336,
FBgn0259822, FBgn0260441, Fkbp14, fkh, fok, for, goe, Golgin97, Gprk2, Hpf1, Hs3st-A, Hsp27, Hsp83, jp, Kal1, Karl, l(1)G0320, lncRNA:CR31044, lncRNA:CR31840, lncRNA:CR42657, lncRNA:CR42794, lncRNA:CR43126, lncRNA:CR44339, lncRNA:CR44810, lncRNA:CR44895,
lncRNA:CR45585, mars, MED15, MESR3, MESR4, MFS10, Moe, moody, mRpL41, msn, Mtl, ND-ASHI, nebu, nej, org-1, OtopLa, pigs, plu, PNPase, Ptp36E, Ptpmeg2, px, rdgC, Rdh1, RpL17,
RpL18A, RpL23, RpL32, RpL8, RpS10b, RpS18, RpS28b, sea, Setd3, Sgt, sls, snoRNA:Me28S-A774a, snoRNA:Me28S-A774b, snoRNA:Psi28S-1232, Snx21, Sodh2, spidey, Syx4, Ten-a, Tob, Toll-7, TRAM, Trmt6, Trp1, Ugalt,
yps

Factor: Hand (hand)
